Organism: Caenorhabditis elegans
Source: Gene Ontology annotations
Aspect: biological process
Evidence codes: IBA biological aspect of ancestor; IEA electronic annotation

Genes annotated directly (5):
- erd-2.1: involved in, IEA; IBA
- rer-1 (Protein RER1 homolog): involved in, IBA
- F48E8.4 (MRH domain-containing protein): involved in, IBA
- Y105E8A.2 (Endoplasmic reticulum lectin 1): involved in, IBA
- erd-2.2: involved in, IEA

GO term: protein retention in ER lumen
The retention in the endoplasmic reticulum (ER) lumen of soluble resident proteins. Sorting receptors retrieve proteins with ER localization signals, such as KDEL and HDEL sequences or some transmembrane domains, that have escaped to the cis-Golgi network and return them to the ER. Abnormally folded proteins and unassembled subunits are also selectively retained in the ER.
Identifier: GO:0006621
Parent terms: is a maintenance of protein localization in endoplasmic reticulum
